Organism: Homo sapiens
Source: ChEA3 tissue library, hematopoietic
Content: genes co-expressed with the factor in samples of this tissue

Co-expressed genes (300):
ELAVL4 RGS5 HAND2 PHOX2A CLVS2 DDC MYCN TBX3 NRCAM TBX2 GPR50 PHYHIPL FAM163B STMN2 MARCHF11 FAM167A SCG2 PTN TLX2 ODAM MAB21L1 SYNPO2 SHC3 CH17-140K24.5 HOXC8
HMX1 HRH3 SLC18A3 VIP TAGLN3 PRPH MAB21L2 UNC5B MAP2 CNTFR ADAMTS19 GAP43 CPLX2 HOXC4 TH TRIM67 CCND1 NEFL DKK1 PRSS12 SNAP91 INA TFAP2B CHRM2 PCDHB4
SFRP1 DPYSL4 MTUS1 CHST8 ADAMTS9 MEX3A RP11-415I12.2 LGR5 PCDHB6 L1CAM SYN2 FAIM2 NMNAT2 HOXD4 PLPPR5 AC009336.19 NEFM TPBGL PHF21B PFN2 HOXD8 CHGA ST8SIA2 MAP1B DOK4
GNAO1 HOXD9 NKAIN1 PCDHA8 KIF5C UCHL1 TUB VAX2 NSG2 KIF21A CDK5R2 RIMS4 GREM1 CNTN2 FABP6 TWIST1 ASCL1 TCEAL7 INSRR AC009014.3 PCDHA12 RBFOX2 IGSF9B SLC6A15 DQX1
CELF3 SCRT2 C14orf132 IGFBP5 CEND1 SRRM3 ANK2 PHOX2B SLITRK6 INSM2 RTL5 KIF26B GRIA2 RIMBP2 MLLT11 VGF SCGN SNAP25 CRABP2 NACAD SCARF2 GAL3ST3 PLPPR4 EDNRA POPDC3
SPATS1 PDZD4 RGS4 HOXD3 KLHL13 RET CACNG7 UNC5C IGFBPL1 IL13RA2 NCS1 OLFM2 DGKI CBLN1 LRRTM1 PCDHA11 B4GALNT1 TEAD1 RASL11B DDR2 TBX20 XKR7 ANTXR1 TMEM198 SCRT1
SCG5 RP11-656G20.1 DPT FEV CHRNB2 COL22A1 EML5 NES ADAM23 KCNC1 PCDHA2 PCDHGC3 JPH4 MYO1B KCNJ8 TMEM151B TRIO RAI2 ARHGEF25 TUBB2B ALCAM SYT4 FERMT2 GRIN1 MXRA7
FAM222A OR5AO1P LRRC4B GPRIN1 PCDHAC2 RP11-834C11.12 CAMSAP2 TUBB3 KIAA0408 MARK1 PDIA2 PRSS3 CRMP1 ABCD2 MACROH2A2 ATP1A3 CCDC89 KCTD16 HR TCAF1 SNX7 HCN2 ISL1 CDH24 BDKRB2
RNF112 GULP1 ACTL6B PRRX2 CSRNP3 RP11-359E7.3 GATA3 C1QL4 XPR1 PCDHGC4 CEP44 PCDHA14 HSPA12A TAFA5 ENAH CPE DAB2IP CACNG4 TRIL CNTN1 SEZ6L2 PCDHB10 NCAM1 UNC5A KCTD12
LPAR1 THY1 DBN1 BCHE CLMP EPB41L1 B4GALNT4 FDCSP PTMS EMILIN1 SMAD9 ZNF536 DCHS1 MSANTD3-TMEFF1 ELAVL3 PTPRN ELOVL4 RP3-403A15.5 KIF3C ATP2B3 LAMB1 TRAM1L1 TM4SF4 NYAP1 DCX
PCDH18 CHRNA3 KIF26A NPY2R GNG4 SLC7A2 CCDC3 KCNQ2 RP11-746P2.3 IQCJ-SCHIP1 TIMP2 LRRC17 HOXC9 SYT1 GAL FAM131C PDGFRB NUAK1 ABCA3 PCOLCE CADM1 KRTAP5-2 PRIMA1 YWHAQ SGCB
TBX22 MTCL3 RP11-178C3.8 SAMD11 CAMKV HEY1 TBC1D16 APP ZNF423 FAM163A ATOH8 DIP2C PRELID1P2 VANGL2 BGN PCDHA1 GALNT13 ENPP2 RTN1 SOX11 HSPB8 PXDN SEMA6D ADAM22 HPCAL4

Transcription factor: HOXC5 (homeobox C5)
